GO term: regulation of ventricular cardiac muscle cell membrane repolarization
Species: Bos taurus
Database: Gene Ontology annotations
Description: Any process that modulates the establishment or extent of a membrane potential in the polarizing direction towards the resting potential in a ventricular cardiomyocyte.
Identifier: GO:0060307
Synonyms: regulation of ventricular cardiac muscle cell repolarization; regulation of ventricular cardiomyocyte membrane repolarization
Parent terms: is a regulation of cardiac muscle cell membrane repolarization
Regulates: regulates ventricular cardiac muscle cell membrane repolarization
Child terms with annotated genes: regulation of membrane repolarization during ventricular cardiac muscle cell action potential (1)
Aspect: biological process
Evidence codes: IBA biological aspect of ancestor; IEA electronic annotation

Genes annotated directly (1):
- SCN4B (sodium voltage-gated channel beta subunit 4): involved in, IBA; IEA

Genes annotated directly: involved in, IEA (8):
SCN5A, ANK2, AKAP9, KCNQ1, KCNH2, CAV3, CACNA2D1, SNTA1

Further genes annotated to more specific terms (1):
- RNF207 (ring finger protein 207)
